# RP1-167G20.1

Organism: Homo sapiens
Source: miEAA, NPInter mature

microRNAs (6):
hsa-miR-136-3p, hsa-miR-138-2-3p, hsa-miR-154-3p, hsa-miR-338-3p, hsa-miR-487a-3p, hsa-miR-493-5p
